Factor: NUFIP1 (nuclear FMR1 interacting protein 1)
Species: Homo sapiens
Database: GTRD 20.06
Method: at least one ChIP-seq meta-cluster of the factor in the promoter, -1000 to +100 bp from the transcription start site

Bound genes (52):
AC010327.5 AC016773.1 AC245014.3 ARID1A ATG101 ATP8A1 BCL2L2 BCL2L2-PABPN1 CDCA7L CENPU CFAP221 CLASP1 DAP3 E2F6 ENSG00000260519 ENSG00000267140 ENSG00000271609 EPS15 FOS HOXC6 HOXC9 IFT52 INO80C INTS10 KANSL3
KDSR KRT8 LRRC4B MEMO1 MIR4766 MTERF3 PADI1 POFUT3 PTDSS1 PTEN RNU4-1 RNU4-2 RNU4ATAC RNVU1-14 RNVU1-15 RTBDN SLBP SLC2A1 SMARCD2 SUCO SYT7 TJP3 TMEM248 TTI2 WWOX
YY1AP1 Z98752.4
